# Glomus tympanicum tumor

Organism: Homo sapiens
Source: Enrichr library Rare Diseases AutoRIF Gene Lists
Set type: genes associated with a disease
Resource: https://amp.pharm.mssm.edu/geneshot/

Genes (15):
BOLL, CEACAM5, CSK, CTCF, IDE, LIPA, LUM, MAL, NSF, PGLS, SDHB, SDHC, SDHD, THADA, VIP
